# organism gamma ray response variant

Organism: Caenorhabditis elegans
Source: WormBase phenotype annotations

Animals exhibit variations in their response to gamma ray radiation compared to that observed in control animals.

Genes whose perturbation gives this phenotype (3):
- F56D2.8 (DUF4440 domain-containing protein): (RNAi) WBPaper00037682
- uev-2 (UBC core domain-containing protein): (RNAi) WBPaper00037682
- wrn-1 (ATP-dependent helicase wrn-1): (RNAi) WBPaper00024206

Further genes annotated to more specific terms (32):
utp-20, rad-51, cng-1, prmt-5, car-1, fcd-2, ulp-3, mrg-1, rfs-1, cgh-1, cey-3, egl-9, gcn-1, ama-1, cep-1, C07H6.10, F45H10.2, pro-2, vhl-1, rpoa-2, gla-3, cbp-1, ced-9, parg-2, abl-1,
sphk-1, mpk-1, garr-1, rad-54.L, parg-1, gld-1, abcf-3

Identifier: WBPhenotype:0000497
Parent terms: is a organism ionizing radiation response variant
Child terms with annotated genes: cell gamma ray response variant (27); organism hypersensitive gamma irradiation (7)
